Compounds and their targets, Probes & Drugs
Organism: Homo sapiens

PD231503: HSP90AA1 (biochemical pActivity 5.96)
PD005743: HSP90AA1 (biochemical pActivity 6.01); HSP90AB1 (biochemical pActivity 6.01)
SCLEROTIORIN: HSP90AA1 (biochemical pActivity 6.1); PF3D7_1443900 (biochemical pActivity 5.68)
DN401: HSP90AA1 (biochemical pActivity 6.26); TRAP1 (biochemical pActivity 6.97); HSP90B1 (biochemical pActivity 6.35)
PD005985: HSP90AA1 (biochemical pActivity 6.34); HSP90AB1 (biochemical pActivity 6.34)
PD134129: HSP90AA1 (biochemical pActivity 6.43); ALK (biochemical pActivity 7.99)
Ubiquitin Isopeptidase Inhibitor I: HSP90AA1 (biochemical pActivity 6.45); PF3D7_1443900 (biochemical pActivity 6.47)
NANAOMYCIN: HSP90AA1 (biochemical pActivity 6.58); PAX8 (cellular pActivity 6.33)
MPC-3100: HSP90AA1 (biochemical pActivity 6.85; cellular pActivity 7.11); HSP90AB1 (biochemical pActivity 6.85; cellular pActivity 7.11)
PD217090: HSP90AA1 (biochemical pActivity 6.89); HSP90AB1 (biochemical pActivity 6.89)
PD080865: HSP90AA1 (biochemical pActivity 7.02); FYN (biochemical pActivity 4.66); KCNH2 (biochemical pActivity 5.58)
PD174438: HSP90AA1 (biochemical pActivity 7.05); HIF1A (cellular pActivity 5.67)
PD083632: HSP90AA1 (biochemical pActivity 7.08)
PD127880: HSP90AA1 (biochemical pActivity 7.11); HSP90B1 (cellular pActivity 8.1)
PD083458: HSP90AA1 (biochemical pActivity 7.11); KCNH2 (biochemical pActivity 5.47)
PD134558: HSP90AA1 (biochemical pActivity 7.31)
Pimitespib: HSP90AA1 (biochemical pActivity 7.31); HSP90AB1 (inhibitor; biochemical pActivity 7.67)
PD134130: HSP90AA1 (biochemical pActivity 7.33); ALK (biochemical pActivity 8.39)
IPI-493: HSP90AA1 (biochemical pActivity 7.47; cellular pActivity 7.94); HSP90AB1 (biochemical pActivity 7.47; cellular pActivity 7.94); HSP90B1 (biochemical pActivity 7.32)
IPI-493: HSP90AA1 (biochemical pActivity 7.47; cellular pActivity 7.94); HSP90AB1 (biochemical pActivity 7.47; cellular pActivity 7.94); HSP90B1 (biochemical pActivity 7.32)
Benzisoxazole Hsp90 Inhibitor: HSP90AA1 (biochemical pActivity 7.52); HSP90AB1 (biochemical pActivity 7.52)
PD129249: HSP90AA1 (biochemical pActivity 7.57); HSP90AB1 (cellular pActivity 6.6)
XL888: HSP90AA1 (biochemical pActivity 7.62; cellular pActivity 7.25); HSP90AB1 (biochemical pActivity 7.62; cellular pActivity 7.25); HSPA1A (binding agent; biochemical pActivity 7.62)
HERBIMYCIN C: HSP90AA1 (biochemical pActivity 7.71)
HSP-990: HSP90AA1 (biochemical pActivity 7.89); TRAP1 (biochemical pActivity 6.7); HSP90AB1 (biochemical pActivity 9.0; cellular pActivity 7.5)
CATALPOSIDE: HSP90AA1 (biochemical pActivity 7.92)
VER-50589: HSP90AA1 (biochemical pActivity 7.92); HSP90AB1 (biochemical pActivity 7.92)
PD129247: HSP90AA1 (biochemical pActivity 8.0); HSP90AB1 (cellular pActivity 7.46)
HSP90-IN-23: HSP90AA1 (biochemical pActivity 8.05); HSP90AB1 (biochemical pActivity 8.05)
PD134555: HSP90AA1 (biochemical pActivity 8.25); TRAP1 (biochemical pActivity 7.15)
CH5015765: HSP90AA1 (biochemical pActivity 8.47)
PD162834: HSP90AA1 (biochemical pActivity 8.7; cellular pActivity 8.05)
CH5164840: HSP90AA1 (biochemical pActivity 9.28)
CH5138303: HSP90AA1 (biochemical pActivity 9.32)
NMS-E973: HSP90AA1 (biochemical pActivity 9.46); HSP90AB1 (biochemical pActivity 9.46; cellular pActivity 6.96)
PD083785: HSP90AA1 (biochemical pActivity 9.66; cellular pActivity 7.19); HSP90AB1 (biochemical pActivity 9.66; cellular pActivity 7.19)
PD081779: HSP90AA1 (biochemical pActivity 9.92); HSP90AB1 (biochemical pActivity 9.92; cellular pActivity 7.48)
AT-533: HSP90AA1 (cellular pActivity 4.52); HSP90AB1 (cellular pActivity 4.52)
BP3: HSP90AA1 (cellular pActivity 4.96); HSP90AB1 (cellular pActivity 4.96)
PD036982: HSP90AA1 (cellular pActivity 5.03); HSP90AB1 (cellular pActivity 5.03)
